microRNA set: PYCR3
Species: Homo sapiens
Database: miEAA, miRTarBase mature

microRNAs (16):
- hsa-miR-492
- hsa-miR-4535
- hsa-miR-626
- hsa-miR-4797-5p
- hsa-miR-4776-5p
- hsa-miR-6861-3p
- hsa-miR-6773-3p
- hsa-miR-1248
- hsa-miR-659-5p
- hsa-miR-924
- hsa-miR-431-5p
- hsa-let-7b-5p
- hsa-miR-500b-3p
- hsa-miR-6879-3p
- hsa-miR-5007-5p
- hsa-miR-6876-3p
